Disease: Very long chain acyl-CoA dehydrogenase deficiency
Species: Homo sapiens
Database: DisGeNET, all sources
UMLS: C3887523
Class: Disease or Syndrome

Score 0.3 or more (1):
ACADVL

Score 0.1 to 0.3 (1):
ACADL

Score below 0.1, mostly text-mined (13):
CPT1A, SLC25A20, CPT1B, CPT2, MT1B, MTTP, PPARA, VWF, SOCS3, TGM5, LPIN1, CHPT1, CHKB-CPT1B
